microRNA set: mitochondrial proton-transporting ATP synthase, catalytic core (GO:0005754)
Species: Mus musculus
Database: miEAA, GO Annotations indirect mature

microRNAs (1):
- mmu-miR-425-5p
